Organism: Homo sapiens
Source: Enrichr library Rummagene transcription factors
Set type: gene sets mined from supplementary tables of open-access papers
Resource: https://rummagene.com/

Genes (72):
EFNB3, ALCAM, NTNG1, PIP5K1B, MSRB3, IL6R, PTGDS, ARHGEF3, AJAP1, ETV1, CDH13, RREB1, TPD52L1, CPNE4, AGT, PTPRD, PPP1R1B, FGFBP3, KHDRBS2, RAB26, SLC4A11, PTPRN2, EPHA5, IQGAP2, NTF3,
HNRNPM, MINDY3, MAL2, EXPH5, TNXB, WNT9A, CRIM1, CDC42EP4, B3GALT5, OSBPL3, KLHL14, CDC42EP3, DACT2, COL25A1, ROBO3, MICOS10-NBL1, BCL6, RALYL, NBL1, IGSF11, ADK, MTUS2, ITPR1, LRIG1, LINGO2,
NTM, NECTIN1, FRZB, MTHFD1L, FST, CALY, PKIB, DPYD, CCDC85C, SCN4B, TNXA, SORL1, EFTUD2, NRIP1, GRB14, FAT1, PLEKHG3, BOC, SIDT1, ARRDC2, MTMR12, NR4A3

Gene set: PMC6938365-pone.0226733.s019.txt--ESR1 ESR1
Study: PMC6938365
